Set: Hemicrania continua
Species: Homo sapiens
Database: Enrichr library Rare Diseases AutoRIF ARCHS4 Predictions
Set type: genes associated with a disease
Resource: https://amp.pharm.mssm.edu/geneshot/

Genes (200):
A1BG, A2M, ABCB11, ABCB4, ABCC6, ABCG8, ACOX2, ACSL1, ACSM2A, ACSM2B, ACSM5, ADH1A, ADH1B, ADH4, ADH6, AFM, AGT, AGXT, AGXT2, AKR1C4, ALB, ALDH2, ALDH4A1, AMBP, AMDHD1,
ANGPTL3, AOX1, APCS, APOA5, APOC1, APOC2, APOC3, APOC4-APOC2, APOE, APOF, APOH, ARG1, ARHGEF10L, ASGR1, ASGR2, BAAT, BCL3, BHMT2, C1QA, C1QC, C1R, C1RL, C1S, C3, C3P1,
C4A, C4B, C4BPA, C5, C6, C8A, C8B, C9, CD14, CD163, CD68, CES1, CFB, CFH, CFHR1, CFHR2, CFHR3, CFHR4, CFHR5, CFI, CPB2, CREG1, CTSZ, CXCL16, CYP27A1,
CYP2C8, CYP2C9, CYP2D6, CYP2E1, CYP4A11, CYP4A22, CYP8B1, DPYS, EPHX1, F11, F12, F13B, F2, F5, F7, F9, FBP1, FCGRT, FCN2, FCN3, FGA, FGB, FGG, FGL1, FMO3,
FMO5, FTCD, G6PC1, GCKR, GJB1, GLYAT, GLYCTK, GPR84, GRN, GSN, GYS2, H6PD, HAO1, HAO2, HGD, HGFAC, HNMT, HP, HPD, HPN, HPR, HPX, HRG, HSD17B6, ICAM1,
INHBC, ITIH1, ITIH2, ITIH3, ITIH4, KNG1, LILRB4, LRG1, MASP2, MAT1A, MBL2, MGAT1, MLXIPL, MST1, MTND4P20, NINJ1, NR1H3, NR1H4, NUCB1, ORM1, ORM2, OTC, PAH, PGLYRP2, PLAUR,
PLG, PLGLB2, PON1, POR, PROC, PRODH2, RARRES2, RBP4, RGN, RNASE4, RP11-903H12.5, RP4-608O15.3, RP5-966M1.6, SAA4, SARDH, SDS, SEC16B, SELENOP, SERPINA1, SERPINA11, SERPINA4, SERPINA5, SERPINC1, SERPIND1, SERPINF1,
SERPINF2, SERPING1, SLC15A3, SLC22A1, SLC22A7, SLC25A47, SLC2A2, SLC38A3, SLCO1B1, SLCO2B1, TAT, TDO2, TF, TFR2, TMBIM1, TMPRSS6, TOM1, UGT1A4, UGT2B10, UGT2B4, UGT2B7, UROC1, VNN1, VSIG4, VTN
